Organism: Saccharomyces cerevisiae S288C
Source: Saccharomyces Genome Database phenotype annotations (part 2 of 3)

Genes whose perturbation gives this phenotype, continued:
- HHF2: overexpression, homozygous diploid, large-scale survey, sectoring due to loss of a chromosome fragment, an indicator of altered chromosome stability PMID:10454593
- HHT1: null, classical genetics, increase in red-sectors resulting from elevated chromosome loss in a strain containing a non-essenti PMID:39970289; reduction of function, classical genetics, increase in red-sectors resulting from elevated chromosome loss in a strain containing a non-essenti PMID:39970289
- HHT2: overexpression, homozygous diploid, large-scale survey, sectoring due to loss of a chromosome fragment, an indicator of altered chromosome stability PMID:10454593
- HMLALPHA2: overexpression, homozygous diploid, elevated sectoring due to loss of a supernumerary chromosome fragment, an indicator of chromosome in PMID:27530428
- HOS1: overexpression, homozygous diploid, large-scale survey, sectoring due to loss of a chromosome fragment, an indicator of altered chromosome stability PMID:10454593
- HRP1: conditional, large-scale survey, chromosome transmission fidelity (CTF) assay | semi-permissi, indicative of chromosome instability (CIN); metascore weak (single hit) PMID:21552543
- HSH155: conditional, classical genetics, chromosome transmission fidelity (CTF) assay | elevated temp, indicative of chromosome instability (CIN); score mild PMID:20174551
- HTZ1: null, homozygous diploid, chromosome missegration, leading to a 14.5-fold increase in chromosome loss, using colony half-secto PMID:15353583
- HYP2: conditional, large-scale survey, chromosome transmission fidelity (CTF) assay | semi-permissi, indicative of chromosome instability (CIN); metascore weak (single hit) PMID:21552543
- IME2: overexpression, homozygous diploid, elevated sectoring due to loss of a supernumerary chromosome fragment, an indicator of chromosome in PMID:27530428
- IML3: null, classical genetics, chromosome transmission fidelity (CTF) assay, indicative of chromosome instability (CIN); high confidence set; severe sectoring phenotype PMID:17360454
- IMP4: conditional, large-scale survey, chromosome transmission fidelity (CTF) assay | semi-permissi, indicative of chromosome instability (CIN); metascore weak (single hit) PMID:21552543
- IPL1: conditional, large-scale survey, chromosome transmission fidelity (CTF) assay | semi-permissi, indicative of chromosome instability (CIN); metascore strong (multiple hit) PMID:21552543; reduction of function, systematic mutation set, chromosome transmission fidelity (CTF) assay, indicative of chromosome instability (CIN); metascore strong (multiple hit) PMID:21552543
- IRC15: null, classical genetics, chromosome transmission fidelity (CTF) assay, indicative of chromosome instability (CIN); high confidence set; severe sectoring phenotype PMID:17360454
- IRR1: conditional, large-scale survey, chromosome transmission fidelity (CTF) assay | semi-permissi, indicative of chromosome instability (CIN); metascore strong (single hit) PMID:21552543
- KAE1: conditional, classical genetics, chromosome transmission fidelity (CTF) assay | elevated temp, indicative of chromosome instability (CIN); metascore severe PMID:18439903
- KAR3: null, large-scale survey, chromosome transmission fidelity (CTF) assay, sectoring due to loss of a chromosome fragment, indicative of chromosome instability (CIN) PMID:16172405; null, classical genetics, chromosome transmission fidelity (CTF) assay, indicative of chromosome instability (CIN); high confidence set; severe sectoring phenotype PMID:17360454
- KAR9: null, classical genetics, increase in half-sectored colonies (from 0.02% to 0.26%) due to increased chromosome loss, indicativ PMID:26906737; overexpression, classical genetics, mild overexpression increases half-sectored colonies (from 0.03% to 1.33%) due to increased chromoso PMID:26906737
- KEG1: conditional, classical genetics, chromosome transmission fidelity (CTF) assay | elevated temp, indicative of chromosome instability (CIN); metascore intermediate PMID:18439903
- KRE33: conditional, large-scale survey, chromosome transmission fidelity (CTF) assay | semi-permissi, indicative of chromosome instability (CIN); metascore strong (single hit) PMID:21552543
- LGE1: null, large-scale survey, chromosome transmission fidelity (CTF) assay, sectoring due to loss of a chromosome fragment, indicative of chromosome instability (CIN) PMID:16172405; null, classical genetics, chromosome transmission fidelity (CTF) assay, indicative of chromosome instability (CIN); high confidence set; intermediate sectoring phenotype PMID:17360454
- LRS4: null, classical genetics, Increased rate of ADE2 sectoring and altered rDNA copy-number PMID:18997772
- LSM2: conditional, large-scale survey, chromosome transmission fidelity (CTF) assay | semi-permissi, indicative of chromosome instability (CIN); metascore weak (single hit) PMID:21552543
- LSM6: null, large-scale survey, chromosome transmission fidelity (CTF) assay, sectoring due to loss of a chromosome fragment, indicative of chromosome instability (CIN) PMID:16172405; null, classical genetics, chromosome transmission fidelity (CTF) assay, indicative of chromosome instability (CIN); high confidence set; mild sectoring phenotype PMID:17360454
- MAD1: null, large-scale survey, chromosome transmission fidelity (CTF) assay, sectoring due to loss of a chromosome fragment, indicative of chromosome instability (CIN) PMID:16172405; null, classical genetics, chromosome transmission fidelity (CTF) assay, indicative of chromosome instability (CIN); high confidence set; intermediate sectoring phenotype PMID:17360454
- MAD2: null, classical genetics, chromosome transmission fidelity (CTF) assay, indicative of chromosome instability (CIN); high confidence set; intermediate sectoring phenotype PMID:17360454
- MCD1: conditional, large-scale survey, semi-permissive temperature, indicative of chromosome instability (CIN); metascore strong (multiple hit) PMID:21552543
- MCK1: null, classical genetics, semi-permissive temperature (16°C), increased sectoring due to an elevated loss rate of a SUP11-marked chromosome fragment, an indicator PMID:2010084
- MCM1: conditional, classical genetics, chromosome transmission fidelity (CTF) assay | elevated temp, indicative of chromosome instability (CIN); score intermediate PMID:20174551
- MCM16: null, large-scale survey, chromosome transmission fidelity (CTF) assay, sectoring due to loss of a chromosome fragment, indicative of chromosome instability (CIN) PMID:16172405; null, classical genetics, chromosome transmission fidelity (CTF) assay, indicative of chromosome instability (CIN); high confidence set; severe sectoring phenotype PMID:17360454
- MCM2: conditional, large-scale survey, chromosome transmission fidelity (CTF) assay | semi-permissi, indicative of chromosome instability (CIN); metascore strong (multiple hit) PMID:21552543; reduction of function, systematic mutation set, chromosome transmission fidelity (CTF) assay, indicative of chromosome instability (CIN); metascore strong (multiple hit) PMID:21552543
- MCM21: unspecified, classical genetics, chromosome transmission fidelity (CTF) assay, indicative of chromosome instability (CIN) PMID:2407610; null, large-scale survey, chromosome transmission fidelity (CTF) assay, sectoring due to loss of a chromosome fragment, indicative of chromosome instability (CIN) PMID:16172405; null, classical genetics, chromosome transmission fidelity (CTF) assay, indicative of chromosome instability (CIN); high confidence set; severe sectoring phenotype PMID:17360454
- MCM22: null, classical genetics, chromosome transmission fidelity (CTF) assay, indicative of chromosome instability (CIN); high confidence set; severe sectoring phenotype PMID:17360454
- MCM3 (MCM DNA helicase complex subunit MCM3): overexpression, homozygous diploid, elevated sectoring due to loss of a supernumerary chromosome fragment, an indicator of chromosome in PMID:27530428
- MCM5: conditional, large-scale survey, chromosome transmission fidelity (CTF) assay | semi-permissi, indicative of chromosome instability (CIN); metascore strong (multiple hit) PMID:21552543
- MEC3 (Mec3p): null, classical genetics, chromosome transmission fidelity (CTF) assay, indicative of chromosome instability (CIN); high confidence set; severe sectoring phenotype PMID:17360454
- MES1 (methionine--tRNA ligase MES1): conditional, large-scale survey, chromosome transmission fidelity (CTF) assay | semi-permissi, indicative of chromosome instability (CIN); metascore weak (single hit) PMID:21552543
- MET22: null, large-scale survey, chromosome transmission fidelity (CTF) assay, sectoring due to loss of a chromosome fragment, indicative of chromosome instability (CIN) PMID:16172405
- MIF2: overexpression, classical genetics, 3' truncated fragment decreases chromosome transmission fidelity due to chromosome loss and recombin PMID:3510080; conditional, large-scale survey, chromosome transmission fidelity (CTF) assay | semi-permissi, indicative of chromosome instability (CIN); metascore strong (multiple hit)indicative of chromosome  PMID:21552543
- MMS1: null, classical genetics, chromosome transmission fidelity (CTF) assay, indicative of chromosome instability (CIN); high confidence set; intermediate sectoring phenotype PMID:17360454
- MMS22: null, classical genetics, chromosome transmission fidelity (CTF) assay, indicative of chromosome instability (CIN); high confidence set; mild sectoring phenotype PMID:17360454
- MMS4: null, classical genetics, chromosome transmission fidelity (CTF) assay, indicative of chromosome instability (CIN); high confidence set; mild sectoring phenotype PMID:17360454
- MOT1 (DNA-binding ATPase): conditional, large-scale survey, chromosome transmission fidelity (CTF) assay | semi-permissi, indicative of chromosome instability (CIN); metascore strong (single hit) PMID:21552543
- MOT2: overexpression, homozygous diploid, elevated sectoring due to loss of a supernumerary chromosome fragment, an indicator of chromosome in PMID:27530428
- MPS1: conditional, large-scale survey, chromosome transmission fidelity (CTF) assay | semi-permissi, indicative of chromosome instability (CIN); metascore weak (multiple hit); similar results with mps1 PMID:21552543
- MRC1: null, classical genetics, chromosome transmission fidelity (CTF) assay, indicative of chromosome instability (CIN); high confidence set; mild sectoring phenotype PMID:17360454
- MSL5: conditional, classical genetics, chromosome transmission fidelity (CTF) assay | elevated temp, indicative of chromosome instability (CIN); score severe PMID:20174551
- MTR10: conditional, large-scale survey, chromosome transmission fidelity (CTF) assay | semi-permissi, indicative of chromosome instability (CIN); metascore weak (single hit) PMID:21552543
- MTW1: conditional, large-scale survey, chromosome transmission fidelity (CTF) assay | semi-permissi, indicative of chromosome instability (CIN); metascore strong (single hit) PMID:21552543
- MYO2 (myosin 2): conditional, large-scale survey, chromosome transmission fidelity (CTF) assay | semi-permissi, indicative of chromosome instability (CIN); metascore weak (single hit) PMID:21552543
- NAT1: null, classical genetics, increased frequency of chromosome loss PMID:10454593; overexpression, homozygous diploid, increased frequency of chromosome loss; 6-fold PMID:10454593; overexpression, homozygous diploid, large-scale survey, sectoring due to loss of a chromosome fragment, an indicator of altered chromosome stability PMID:10454593
- NDC80: conditional, large-scale survey, chromosome transmission fidelity (CTF) assay | semi-permissi, indicative of chromosome instability (CIN); metascore weak (single hit) PMID:21552543
- NDT80: overexpression, homozygous diploid, elevated sectoring due to loss of a supernumerary chromosome fragment, an indicator of chromosome in PMID:27530428
- NNF1: conditional, large-scale survey, chromosome transmission fidelity (CTF) assay | semi-permissi, indicative of chromosome instability (CIN); metascore strong (multiple hit); similar results with nn PMID:21552543
- NOC3: reduction of function, systematic mutation set, chromosome transmission fidelity (CTF) assay, indicative of chromosome instability (CIN); metascore weak (single hit) PMID:21552543
- NOC4: reduction of function, systematic mutation set, chromosome transmission fidelity (CTF) assay, indicative of chromosome instability (CIN); metascore weak (single hit) PMID:21552543
- NOP6 (Nop6p): overexpression, homozygous diploid, elevated sectoring due to loss of a supernumerary chromosome fragment, an indicator of chromosome in PMID:27530428
- NRM1: overexpression, homozygous diploid, elevated sectoring due to loss of a supernumerary chromosome fragment, an indicator of chromosome in PMID:27530428
- NRS1: overexpression, homozygous diploid, elevated sectoring due to loss of a supernumerary chromosome fragment, an indicator of chromosome in PMID:27530428
- NSE1: conditional, large-scale survey, chromosome transmission fidelity (CTF) assay | semi-permissi, indicative of chromosome instability (CIN); metascore weak (multiple hit) PMID:21552543
- NSE3: conditional, classical genetics, chromosome transmission fidelity (CTF) assay | elevated temp, indicative of chromosome instability (CIN); metascore mild PMID:18439903
- NSE4: conditional, classical genetics, chromosome transmission fidelity (CTF) assay | elevated temp, indicative of chromosome instability (CIN); metascore mild PMID:18439903
- NSL1 (MIND complex subunit NSL1): conditional, large-scale survey, chromosome transmission fidelity (CTF) assay | semi-permissi, indicative of chromosome instability (CIN); metascore strong (multiple hit); similar results with ns PMID:21552543
- NUF2: conditional, large-scale survey, chromosome transmission fidelity (CTF) assay | semi-permissi, indicative of chromosome instability (CIN); metascore strong (single hit) PMID:21552543
- NUP120: null, classical genetics, chromosome transmission fidelity (CTF) assay, indicative of chromosome instability (CIN); high confidence set; intermediate sectoring phenotype PMID:17360454
- NUP133: null, classical genetics, chromosome transmission fidelity (CTF) assay, indicative of chromosome instability (CIN); high confidence set; mild sectoring phenotype PMID:17360454
- NUP85 (Nup85p): conditional, large-scale survey, chromosome transmission fidelity (CTF) assay | semi-permissi, indicative of chromosome instability (CIN); metascore weak (multiple hit) PMID:21552543
- NUR1: null, classical genetics, Increased rate of ADE2 sectoring and altered rDNA copy-number PMID:18997772
- OKP1: conditional, large-scale survey, chromosome transmission fidelity (CTF) assay | semi-permissi, indicative of chromosome instability (CIN); metascore strong (single hit) PMID:21552543
- ORC1: conditional, classical genetics, chromosome transmission fidelity (CTF) assay | elevated temp, indicative of chromosome instability (CIN); score severe PMID:20174551
- ORC2: conditional, large-scale survey, chromosome transmission fidelity (CTF) assay | semi-permissi, indicative of chromosome instability (CIN); metascore weak (multiple hit); similar results with orc2 PMID:21552543
- ORC5: conditional, large-scale survey, chromosome transmission fidelity (CTF) assay | semi-permissi, indicative of chromosome instability (CIN); metascore weak (single hit) PMID:21552543
- ORC6: conditional, classical genetics, chromosome transmission fidelity (CTF) assay | elevated temp, indicative of chromosome instability (CIN); score intermediate PMID:20174551
- PAB1: overexpression, homozygous diploid, large-scale survey, sectoring due to loss of a chromosome fragment, an indicator of altered chromosome stability PMID:10454593
- PAT1: null, classical genetics, ~20-fold increase in the frequency of loss of a mini-chromosome fragment (CFIII) relative to wt usin PMID:23893485; reduction of function, classical genetics, ~32-fold increase in the frequency of loss of a mini-chromosome fragment (CFIII) relative to wt usin PMID:23893485
- PBN1 (Pbn1p): conditional, classical genetics, chromosome transmission fidelity (CTF) assay | elevated temp, indicative of chromosome instability (CIN); score severe PMID:20174551
- PCF11: conditional, large-scale survey, chromosome transmission fidelity (CTF) assay | semi-permissi, indicative of chromosome instability (CIN); metascore strong (multiple hit); similar results with pc PMID:21552543
- PFS2: reduction of function, systematic mutation set, chromosome transmission fidelity (CTF) assay, indicative of chromosome instability (CIN); metascore strong (single hit) PMID:21552543
- PFY1: conditional, large-scale survey, chromosome transmission fidelity (CTF) assay | semi-permissi, indicative of chromosome instability (CIN); metascore weak (multiple hit) PMID:21552543
- PIG1: null, classical genetics, chromosome transmission fidelity (CTF) assay, indicative of chromosome instability (CIN); high confidence set; severe sectoring phenotype PMID:17360454
- PKC1: conditional, large-scale survey, chromosome transmission fidelity (CTF) assay | semi-permissi, indicative of chromosome instability (CIN); metascore weak (multiple hit); similar results with pkc1 PMID:21552543
- POB3: conditional, large-scale survey, chromosome transmission fidelity (CTF) assay | semi-permissi, indicative of chromosome instability (CIN); metascore weak (multiple hit); similar results with pob3 PMID:21552543
- POL1: conditional, large-scale survey, chromosome transmission fidelity (CTF) assay | semi-permissi, indicative of chromosome instability (CIN); metascore strong (multiple hit); similar results with po PMID:21552543
- POL3: conditional, large-scale survey, chromosome transmission fidelity (CTF) assay | semi-permissi, indicative of chromosome instability (CIN); metascore strong (multiple hit); similar results with po PMID:21552543
- POL30: conditional, classical genetics, chromosome transmission fidelity (CTF) assay | elevated temp, indicative of chromosome instability (CIN); score severe PMID:20174551; conditional, large-scale survey, chromosome transmission fidelity (CTF) assay | semi-permissi, indicative of chromosome instability (CIN); metascore strong (multiple hit) PMID:21552543; reduction of function, systematic mutation set, chromosome transmission fidelity (CTF) assay, indicative of chromosome instability (CIN); metascore strong (multiple hit) PMID:21552543; 1 more
- POL31: conditional, large-scale survey, chromosome transmission fidelity (CTF) assay | semi-permissi, indicative of chromosome instability (CIN); metascore weak (multiple hit) PMID:21552543
- POP7: conditional, large-scale survey, chromosome transmission fidelity (CTF) assay | semi-permissi, indicative of chromosome instability (CIN); metascore weak (single hit) PMID:21552543
- PRE1: overexpression, homozygous diploid, large-scale survey, sectoring due to loss of a chromosome fragment, an indicator of altered chromosome stability PMID:10454593; conditional, large-scale survey, chromosome transmission fidelity (CTF) assay | semi-permissi, indicative of chromosome instability (CIN); metascore weak (multiple hit) PMID:21552543
- PRE10 (proteasome core particle subunit alpha 7): conditional, large-scale survey, chromosome transmission fidelity (CTF) assay | semi-permissi, indicative of chromosome instability (CIN); metascore strong (single hit) PMID:21552543
- PRE2: conditional, classical genetics, permissive temperature (30°C), increased rate of chromosome loss PMID:8134345
- PRE4: conditional, classical genetics, chromosome transmission fidelity (CTF) assay | elevated temp, indicative of chromosome instability (CIN); score mild to intermediate PMID:20174551
- PRE5: conditional, classical genetics, chromosome transmission fidelity (CTF) assay | elevated temp, indicative of chromosome instability (CIN); score mild to intermediate PMID:20174551
- PRE6: conditional, classical genetics, chromosome transmission fidelity (CTF) assay | elevated temp, indicative of chromosome instability (CIN); score intermediate to severe PMID:20174551
- PRO3: conditional, classical genetics, chromosome transmission fidelity (CTF) assay | elevated temp, indicative of chromosome instability (CIN); score severe PMID:20174551
- PRP6 (U4/U6-U5 snRNP complex subunit PRP6): conditional, large-scale survey, chromosome transmission fidelity (CTF) assay | semi-permissi, indicative of chromosome instability (CIN); metascore weak (single hit) PMID:21552543
- PSE1 (importin PSE1): reduction of function, systematic mutation set, chromosome transmission fidelity (CTF) assay, indicative of chromosome instability (CIN); metascore strong (multiple hit) PMID:21552543
- PSF1: conditional, classical genetics, chromosome transmission fidelity (CTF) assay | elevated temp, indicative of chromosome instability (CIN); metascore severe PMID:18439903
- PSF2: conditional, classical genetics, chromosome transmission fidelity (CTF) assay | elevated temp, indicative of chromosome instability (CIN); metascore intermediate PMID:18439903
- PSF3: conditional, classical genetics, chromosome transmission fidelity (CTF) assay | elevated temp, indicative of chromosome instability (CIN); score severe PMID:20174551
- PTI1: conditional, large-scale survey, chromosome transmission fidelity (CTF) assay | semi-permissi, indicative of chromosome instability (CIN); metascore weak (multiple hit); similar results with cdc2 PMID:21552543
- PUP2: conditional, classical genetics, chromosome transmission fidelity (CTF) assay | elevated temp, indicative of chromosome instability (CIN); score intermediate PMID:20174551
- PUP3 (proteasome core particle subunit beta 3): overexpression, homozygous diploid, large-scale survey, sectoring due to loss of a chromosome fragment, an indicator of altered chromosome stability PMID:10454593
- PWP1: conditional, classical genetics, chromosome transmission fidelity (CTF) assay | elevated temp, indicative of chromosome instability (CIN); score severe PMID:20174551
- RAD27: null, classical genetics, chromosome transmission fidelity (CTF) assay, indicative of chromosome instability (CIN); high confidence set; mild sectoring phenotype PMID:17360454
- RAD50: null, classical genetics, chromosome transmission fidelity (CTF) assay, indicative of chromosome instability (CIN); high confidence set; mild sectoring phenotype PMID:17360454
- RAD52: null, classical genetics, chromosome transmission fidelity (CTF) assay, indicative of chromosome instability (CIN); high confidence set; intermediate sectoring phenotype PMID:17360454
- RAD54: null, classical genetics, chromosome transmission fidelity (CTF) assay, indicative of chromosome instability (CIN); high confidence set; mild sectoring phenotype PMID:17360454
- RAD6: null, classical genetics, chromosome transmission fidelity (CTF) assay, indicative of chromosome instability (CIN); high confidence set; mild sectoring phenotype PMID:17360454
- RAD61: null, large-scale survey, chromosome transmission fidelity (CTF) assay, sectoring due to loss of a chromosome fragment, indicative of chromosome instability (CIN) PMID:16172405; null, classical genetics, chromosome transmission fidelity (CTF) assay, indicative of chromosome instability (CIN); high confidence set; severe sectoring phenotype PMID:17360454
- RDH54: null, classical genetics, chromosome transmission fidelity (CTF) assay, indicative of chromosome instability (CIN); high confidence set; mild sectoring phenotype PMID:17360454
- REC8: overexpression, homozygous diploid, elevated sectoring due to loss of a supernumerary chromosome fragment, an indicator of chromosome in PMID:27530428
- RET2: conditional, large-scale survey, chromosome transmission fidelity (CTF) assay | semi-permissi, indicative of chromosome instability (CIN); metascore strong (multiple hit) PMID:21552543
- RFA1: reduction of function, systematic mutation set, chromosome transmission fidelity (CTF) assay, indicative of chromosome instability (CIN); metascore weak (single hit) PMID:21552543
- RFC2 (replication factor C subunit 2): overexpression, homozygous diploid, increased frequency of chromosome loss and non-disjunction; 10-fold PMID:10454593; overexpression, homozygous diploid, large-scale survey, sectoring due to loss of a chromosome fragment, an indicator of altered chromosome stability PMID:10454593; conditional, large-scale survey, chromosome transmission fidelity (CTF) assay | semi-permissi, indicative of chromosome instability (CIN); metascore strong (multiple hit) PMID:21552543
- RFC5: conditional, large-scale survey, chromosome transmission fidelity (CTF) assay | semi-permissi, indicative of chromosome instability (CIN); metascore weak (single hit) PMID:21552543
- RIB3: conditional, large-scale survey, chromosome transmission fidelity (CTF) assay | semi-permissi, indicative of chromosome instability (CIN); metascore weak (multiple hit) PMID:21552543
- RIO1: reduction of function, classical genetics PMID:11972772; repressible, classical genetics, 8-fold increase in chromosome missegregation, based on red-sectored colonies, indicative of chromoso PMID:37263996
- RLI1: conditional, classical genetics, chromosome transmission fidelity (CTF) assay | elevated temp, indicative of chromosome instability (CIN); score intermediate PMID:20174551
- RLP7: conditional, classical genetics, elevated temperature, indicative of chromosome instability (CIN) PMID:20174551; conditional, classical genetics, chromosome transmission fidelity (CTF) assay | elevated temp, indicative of chromosome instability (CIN); score severe PMID:20174551
- RME1: overexpression, homozygous diploid, large-scale survey, sectoring due to loss of a chromosome fragment, an indicator of altered chromosome stability PMID:10454593
- RMI1 (Rmi1p): null, large-scale survey, chromosome transmission fidelity (CTF) assay, sectoring due to loss of a chromosome fragment, indicative of chromosome instability (CIN) PMID:16172405; null, classical genetics, chromosome transmission fidelity (CTF) assay, indicative of chromosome instability (CIN); high confidence set; mild sectoring phenotype PMID:17360454
- RNA1: overexpression, homozygous diploid, large-scale survey, sectoring due to loss of a chromosome fragment, an indicator of altered chromosome stability PMID:10454593
- RNA15 (Rna15p): conditional, large-scale survey, chromosome transmission fidelity (CTF) assay | semi-permissi, indicative of chromosome instability (CIN); metascore strong (single hit) PMID:21552543
- RNR2: overexpression, homozygous diploid, large-scale survey, sectoring due to loss of a chromosome fragment, an indicator of altered chromosome stability PMID:10454593
- RPA34: overexpression, homozygous diploid, large-scale survey, sectoring due to loss of a chromosome fragment, an indicator of altered chromosome stability PMID:10454593
- RPB2: dominant negative, classical genetics, star-like colony morphology reflects lethal sectoring PMID:21761155
- RPB3: reduction of function, systematic mutation set, chromosome transmission fidelity (CTF) assay, indicative of chromosome instability (CIN); metascore weak (single hit) PMID:21552543
- RPB4: conditional, classical genetics, chromosome transmission fidelity (CTF) assay | permissive te, indicative of chromosome instability (CIN) PMID:2407610
- RPB5: conditional, classical genetics, chromosome transmission fidelity (CTF) assay | elevated temp, indicative of chromosome instability (CIN); score severe PMID:20174551; conditional, large-scale survey, chromosome transmission fidelity (CTF) assay | semi-permissi, indicative of chromosome instability (CIN); metascore weak (single hit) PMID:21552543

Phenotype: colony sectoring: increased
Formation of wedge-shaped sectors, with a different color or appearance, in colonies of cells growing on a solid substrate.
Child terms with annotated genes: colony sectoring: increased (benomyl) (1)
